Organism: Homo sapiens
Source: ChEA3 tissue library, colon
Content: genes co-expressed with the factor in samples of this tissue

Co-expressed genes (300):
VDAC1P6, RPS11P7, AF277315.13, AC079809.2, RP1-136J15.5, RP11-136I13.1, RP11-757H14.2, RPL30P12, CICP5, RP1-172N19.4, RPL35AP15, RP11-120I21.3, AC016716.1, KRT18P46, AC010240.3, MAPRE1P3, FTLP17, CTD-2313J17.3, EIF1P5, RP11-386G11.11, AC016700.4, AC010492.5, COX6CP6, RPL23AP73, RP11-745I13.1,
ARF4P3, SUMO2P20, SUPT4H1P2, RP11-528A10.2, CHCHD2P7, RP4-607J2.1, RP5-996D20.3, THAP12P2, RP11-272G22.3, RPL26P31, MTND1P20, ST13P16, AC074121.4, EIF4EP3, LYPLA1P2, KNOP1P4, RP11-626A5.2, RPS7P13, TUBB4AP1, SNRPCP20, GYG1P1, RP11-361F15.5, RP11-440G2.2, S100A11P1, RP11-489C13.1,
RP1-102E24.9, GTF2F2P1, RP11-457K10.2, RP3-412A9.15, BMS1P9, ATP5PBP3, RP11-1149M3.2, RP11-1O7.1, BNIP3P8, RP11-310A13.2, AC005229.5, AC092664.1, RP3-510O8.3, RAG2, CH17-53B9.2, CTB-2L9.1, AC016142.1, AC104981.1, AL133335.1, RP3-422G23.4, RP11-158I3.1, PRELID3BP3, RP11-367E12.4, RP11-401E5.2, RP4-535B20.2,
DCLRE1CP1, GTF2IRD1P1, RPS4XP10, SETP22, XXYAC-YRM2136_A.2, CCT7P1, COX7CP1, KRT18P26, RP11-163E9.1, GGTLC1, AC004987.9, UBE2V1P1, ABC7-42391500H16.4, UBA52P5, FDPSP8, RP11-507E23.1, RP13-824C8.2, MS4A3, AC103563.2, RPS26P34, VDAC1P13, LINC00266-2P, CICP16, KRT18P32, ST13P10,
RPL7P29, RPS24P16, SPDYE17, KRT18P2, EIF5P1, DND1, KRT18P44, AC009517.2, ADH5P4, IGKV2OR22-3, KRT18P45, RP11-22C11.1, ST13P19, RP11-193E15.4, RP11-395P16.1, RP11-715J22.1, RP11-730G20.2, HMGN2P36, TUBB4BP2, RP3-509I19.1, H2AZP4, ETF1P1, RP11-183E9.2, PDCL3P6, GRPR,
ATP5PBP7, RP4-801G22.3, RP4-591B8.2, TIMCCP1, UBE2NL, RPL10L, HNRNPKP3, AC015849.14, RP11-320A16.1, CIMAP1C, YWHAEP1, NPM1P38, QRSL1P1, NDUFS5P3, TEX11, RP11-548K12.1, RP11-760D2.13, DRC5, EIF3IP1, RPL14P5, RP11-613C6.4, PABPC1P7, CACNG3, EIF3KP1, GGTLC2,
MYO5BP3, PRDX3P4, LSM3P2, RPL7P44, PPIAP28, NPFFR2, RP11-629F19.1, RPL5P26, RP11-69M1.4, RP11-546B8.5, MYL6P3, GGTLC5P, LIPM, RP4-781L3.1, KRT18P3, FDPSP4, TMED10P1, RP5-892G5.2, RPL14P3, RPL5P6, MESTP2, AC105052.1, RP11-396M11.1, IGKV2OR2-2, AC016894.1,
IGKV2OR2-8, CTC-398G3.1, HMGN1P17, BAK1P1, AC067945.3, RP11-646D13.1, KATNBL1P6, ST13P5, AC008065.1, RP11-23E10.4, PPIAL4A, HNRNPA1P51, GAPDHP28, BTF3P7, DEUP1, NLGN4X, KRT18P19, PDCL3P5, ZNF287, KRT18P35, RP11-419N10.5, RPL37P1, RPL5P25, RHCE, RP11-156F23.2,
GOLGA6L1, RP11-438P9.1, PSMB3P2, AC007919.18, RPL26P19, TIMD4, CEACAMP2, DYNLL1P3, NAA11, MRPL35P2, RP11-51L5.3, RP3-467N11.2, AC009500.2, RP11-232L2.1, RP11-136I14.3, ELOCP29, C1QBPP2, RP11-728C8.1, TAF7L, AC006483.5, CTA-215D11.4, RPS12P21, RP11-54C4.2, YBX1P2, RPS14P4,
SMARCE1P6, AL138479.3, RP1-164F3.8, NCOR1P1, CTD-2290C23.1, RPL7P43, EEF1B2P1, PPIAP32, PIGPP3, TPT1P10, CTD-2583A14.9, UBBP2, AC000081.2, PPIAP7, RP11-5P22.1, USP29, AC140076.1, IGKV2-38, RANP6, CTB-1048E9.7, RP11-334L9.1, AC009302.2, RP11-141P6.1, PDZPH1P, DIPK1C,
AC093142.2, MTND2P31, HNRNPA1P37, NPM1P12, AIMP1P1, RP11-24C14.1, AL022237.3, ARL6IP1P2, RP11-700P18.1, BTF3P6, RP11-176H8.3, CDC42P3, PRSS55, KRT8P38, RPL21P13, RPS2P52, IGKV1OR-2, CTB-88F18.4, MTND1P22, KRT8P17, EIF3FP1, PSMA6P2, VDAC1P2, RPL12P42, IGHV7-27,
RPS7P15, KRT18P41, RP11-402P6.3, RP11-402P6.4, PDCL3P3, IGLV3-12, ATP5MGP4, RPL30P15, CTD-2158P22.4, SMCO1, OSCP1, AC103564.6, NME6, PPIAP15, RP11-972K6.1, RPS24P8, ST13P18, KRT18P5, KRT18P21, AC073900.4, DAZAP2P1, DNAJA1P1, RPS15P9, RP11-216N21.1, RP11-65N13.6

Transcription factor: ZNF730 (zinc finger protein 730)
